GOBP_REGULATION_OF_TRNA_METABOLIC_PROCESS
Mus musculus, MSigDB 2026.2.Mm, GO biological process

regulation of tRNA metabolic process

Exact source: GO:1903326

Members (13):
- Mettl1 (methyltransferase 1, tRNA methylguanosine)
- Ang (angiogenin, ribonuclease, RNase A family, 5)
- Angel2 (angel homolog 2)
- Trdmt1 (tRNA aspartic acid methyltransferase 1)
- Ang2 (angiogenin, ribonuclease A family, member 2)
- Slfn2 (schlafen 2)
- Wdr4 (WD repeat domain 4)
- Akt1 (Akt serine/threonine kinase 1)
- Plxnb2 (plexin B2)
- Rnh1 (ribonuclease/angiogenin inhibitor 1)
- Nsun2 (NOL1/NOP2/Sun domain family member 2)
- Ang4 (angiogenin, ribonuclease A family, member 4)
- Ang5 (angiogenin, ribonuclease A family, member 5)
